Organism: Candidozyma auris
Source: Gene Ontology annotations
Aspect: cellular component
Evidence codes: IEA electronic annotation

Genes annotated directly: located in, IEA (18):
B9J08_000074, B9J08_000269, B9J08_000354, B9J08_000790, B9J08_000984, B9J08_001230, B9J08_001311, B9J08_001463, B9J08_001868, B9J08_002608, B9J08_002829, B9J08_002838, B9J08_004138, B9J08_004339, B9J08_004935, B9J08_004936, CNA1, FKS1

Further genes annotated to more specific terms (7):
- B9J08_003359
- ACT1 (actin)
- B9J08_002322
- CDC10 (septin CDC10)
- B9J08_002323
- B9J08_000945
- B9J08_001432

GO term: mitotic actomyosin contractile ring
A cytoskeletal structure composed of actin filaments, myosin, and myosin-associated proteins that forms beneath the plasma membrane of many cells, including animal cells and yeast cells, in a plane perpendicular to the axis of the mitotic spindle, i.e. the cell division plane. Ring contraction is associated with centripetal growth of the membrane that divides the cytoplasm of the two future daughter cells. In animal cells, the mitotic contractile ring is located inside the plasma membrane at the location of the cleavage furrow. In budding fungal cells, e.g. mitotic S. cerevisiae cells, the mitotic contractile ring forms beneath the plasma membrane at the mother-bud neck before mitosis.
Identifier: GO:0110085
Parent terms: is a actomyosin contractile ring
Child terms with annotated genes: mitotic actomyosin contractile ring, proximal layer (9); mitotic actomyosin contractile ring, intermediate layer (7); mitotic actomyosin contractile ring, distal actin filament layer (4)
